Organism: Rattus norvegicus
Source: Gene Ontology annotations
Aspect: cellular component
Evidence codes: IEA electronic annotation; ISO sequence orthology

Genes annotated directly (2):
- Ifnl1 (interferon, lambda 1): part of, ISO
- Ifnlr1: part of, IEA; ISO

GO term: interleukin-28 receptor complex
A protein complex that binds interleukin-28 and interleukin-29. It is composed of an alpha and a beta receptor subunit (in human IFNLR1/IL28Ralpha & IL10RB) and either Interleukin-28 (IFNL2 or IFNL3) or Interleukin-29 (IFNL1).
Identifier: GO:0032002
Synonyms: IL-28 receptor complex
Parent terms: is a plasma membrane signaling receptor complex
